Gene set: NCI-H1975
Species: Homo sapiens
Database: Harmonizome dataset Sanger Dependency Map Cancer Cell Line Proteomics
Link: https://cellmodelpassports.sanger.ac.uk/passports/SIDM00759
Set type: cell line
Association: gene-cell line associations by differential expression of genes across cell lines
Measurement: protein expression by mass spectrometry

Higher abundance (96):
COMMD6 ISY1 GADD45GIP1 CFAP70 TRMT1 NUDT8 MYCBP2 KMT2D IVD FUNDC2 LOC105373961 USP24 NLE1 CDC27 PES1 RASGRP2 TIMM44 VPS37C PARP2 IL18R1 NAMPT STX10 RAB30 RNF2 C19orf25
NACC1 WDR13 SRRM2 TRMT5 KDM2A DHRS2 MRPL11 ESF1 MKKS ACTBL2 ANAPC7 MRPL54 METTL1 SMTN NDRG2 ABCB7 MATN2 ACSL4 AKR1B1 BCL7B IER3IP1 ZNF114 COX14 POLA1 NDUFA7
CCS TIMM22 HOOK3 RSL24D1 UTP6 LOC100653005 TOMM6 PPP1R21 TSFM DDX52 ADAR SMPD1 TARS2 GNE ACTN1 PALM2AKAP2 PPP1CA SNORA49 LONP1 CLPP ANLN IARS2 UBN2 SNTB1 LPCAT1
SLC9D1 KRI1 CXCR4 UPP1 LYPLAL1 CLSPN TIMM9 FIS1 GNL2 USE1 ZC3H14 STX8 HACL1 GLYCTK CRCP TAF5 ADAM1A GTPBP3 HSCB GCDH BET1

Lower abundance (97):
CENPQ TSR3 KDM5B LAMC2 MTMR14 SPINT1 CDC23 PLAA KIAA0319L MMP15 TXNDC12 PDCD10 NPR2 HNMT OARD1 PDS5B C2CD5 PTPN11 PARD3B MED20 HNRNPUL1 ABCD1 PITPNA TBC1D10B PAAF1
INTS9 MPP7 UBFD1 CAMK2G ZFAND6 SUPT5H ARPP19 TMED7 LOC105376464 ZNF280C POU2F1 FDFT1 SENP1 SPARC VIP SRBD1 POLR3A ID1 NOTCH1 PDRG1 GGT7 POLR2F EPB41 PCID2 LRRC57
SBF1 STRN4 ZMYM4 YEATS2 FGF11 HS2ST1 XRN1 ZFYVE1 PPP1CC RAD51AP1 TMPO M6PR ANKRD17 LOC105369582 MAP4K5 CHMP6 GPR82 GSTM3 DNAJB6 LRCH4 OXLD1 RAB44 BCAS3 TMEM41B EIF4G3
MRPS14 CNNM4 CNOT2 CNNM3 WDR37 ELMOD2 ZMYM2 ATN1 ZC3H13 RIPK1 FOXK2 MRFAP1 EPS15 ACSS2 MANBAL MYH1 ASB6 BID NUDT14 DR1 RNF169 RRN3
